# MAZ (MYC associated zinc finger protein)

Organism: Homo sapiens
Source: ChEA3 tissue library, circulatory
Content: genes co-expressed with the factor in samples of this tissue

Co-expressed genes (300):
HNRNPL, GTF3C5, DEDD, RCC2, HNRNPA0, ARPC4, TOMM22, MALL, MTA2, SOX12, BAP1, CHRAC1, PAX9, ACTB, RIOX1, FANCD2, MTHFSD, EIF5A, FAM110D, ZC3H11B, IQGAP3, NUTF2, APOBEC3F, PEDS1, LSM14B,
DUSP7, SHH, VSIG10, ATP8A2, ICA1, HNRNPCP1, TAPBP, CNOT9, TRAM1L1, RND2, RNF122, RP11-613H2.2, KLHDC7A, TUBA5P, AFMID, TBR1, FIS1, CIAO3, USP27X, POLD3, ZNF2, RP11-628J14.1, RP11-401N16.2, EPHX4, RHOXF2B,
XTBD1, TBX6, KAT7, COG8, COPS7B, AARS1P1, ABC12-47043100G14.2, ABHD17AP7, AC003958.6, AC004062.2, AC004866.1, AC005040.3, AC005042.1, AC005176.1, AC005176.3, AC005178.1, AC005626.3, AC005741.2, AC005777.3, AC005794.1, AC006070.12, AC006133.7, AC006328.1, AC006328.9, AC006335.10,
AC006390.4, AC006499.9, AC007115.3, AC007322.1, AC007322.3, AC007322.5, AC007742.3, AC007967.2, AC007967.4, AC008622.1, AC008641.1, AC008984.7, AC009161.1, LINC03052, AC009237.6, AC009477.7, AC009480.4, AC009491.1, AC009892.2, AC009947.5, AC009969.1, AC010086.5, AC010141.1, AC010141.6, AC010141.8,
AC010154.2, AC010518.2, AC010518.3, AC011233.2, AC011380.1, AC012005.2, AC012075.1, AC012363.1, AC013410.2, AC013442.1, AC015818.6, AC016734.1, AC018696.4, AC018880.1, AC018902.1, AC019185.3, AC022210.1, AC023274.4, AC023274.6, AC024082.3, AC026449.1, AC027124.2, AC027124.3, AC053503.2, AC055866.1,
AC062016.3, AC063956.1, AC063956.2, AC068287.1, AC069499.1, AC073130.2, AC073464.6, AC078974.2, AC087499.8, AC087651.1, AC090955.5, AC091069.1, AC091304.1, AC092170.1, AC092601.1, AC092628.3, AC097463.2, AC097499.2, AC098784.1, AC103563.3, AC103563.6, AC104581.1, AC105009.1, AC106901.1, AC112719.1,
AC114755.2, AC126407.1, AC127391.3, AC133104.2, AC136616.3, AC137675.1, AC138623.1, AC171558.2, ADAM20P3, AF196972.10, AF228730.5, AF238380.8, AGPAT5P1, AL031601.4, AL049872.1, AL135842.1, AL138751.1, AL158839.1, AL162426.1, AL356135.1, AL591704.7, AL645922.1, AP000244.11, AP000350.8, AP000567.27,
AP000648.3, AP000705.6, AP000859.4, AP001506.1, AP001888.1, AP006294.2, AP1B1P2, APOOP3, ARAFP1, ARAFP2, ARAFP3, ARL2BPP7, ARL2BPP8, ARL5AP1, ATP5MC1P8, ATP6V0E1P4, B3GNT2P1, BCRP9, BNIP3P31, BOD1P2, BOLA3P1, BPY2DP, BRD9P1, BRK1P2, BRWD1P1,
BRWD1P2, BTBD7P2, BTG4P1, BUB1P1, C1QL1P1, CDRT15P5, C2orf69P4, CALML5, CDY12P, CDY13P, CDY14P, CDY15P, CDY17P, CDY19P, CDY1B, CDY23P, CDY2B, CDY5P, CDY8P, CDY9P, CEND1P1, CFTRP3, CH17-132F21.4, CH17-184J24.2, CH17-184J24.3,
CH17-184J24.4, CH17-184J24.5, CH17-212P11.6, CH17-212P11.8, CH17-220P3.1, CH17-220P3.2, CH17-220P3.3, CH17-223I5.1, CH17-223I5.10, CH17-223I5.7, CH17-333M13.2, CH17-60O17.6, CHEK2P3, CHEK2P4, CLUHP2, COX6CP8, CR753845.1, CR759815.1, CR847794.1, CRIP1P1, CRYGEP, CRYGGP, CST11, CST9LP2, CSTP1,
CT45A8, CT45A9, CT476828.1, CT476828.10, CT476828.11, CT476828.12, CT476828.13, CT476828.14, CT476828.15, CT476828.16, CT476828.17, CT476828.18, CT476828.19, CT476828.2, CT476828.22, CT476828.23, CT476828.24, CT476828.25, CT476828.3, CT476828.4, CT476828.6, CT476828.7, CT476828.8, CT476828.9, CT47A1,
CT47A10, CT47A2, CT47A3, CT47A4, CT47A5, CT47A6, CT47A7, CT47A8, CT47A9, CTA-21C21.1, CTA-415G2.2, CTB-47B8.4, CTB-60E11.12, CTB-83J4.3, CTC-233O10.1, CTC-258N23.3, CTC-281M20.3, CTC-394G3.1, CTC-457E21.4, CTC-457E21.7, CTC-550B14.10, CTC-575C13.3, CTC-661I16.2, CTD-2008P7.7, CTD-2031P19.4
